Set: CCR1
Species: Homo sapiens
Database: Enrichr library BioPlex 2017
Set type: proteins that physically interact with the named protein or belong to its complex
Resource: http://bioplex.hms.harvard.edu/

Genes (10):
STXBP2 ATP5F1B YES1 CDCA3 GNG10 PAG1 EPHA2 GAP43 C12orf75 LENG1
